Organism: Arabidopsis thaliana
Source: Gene Ontology annotations
Aspect: cellular component
Evidence codes: IBA biological aspect of ancestor; IDA direct assay; IMP mutant phenotype

Genes annotated directly (16):
- AT5G10390 (Histone superfamily protein): located in, IDA PMID:25086063
- LINC4 (branched-chain amino acid aminotransferase 5 / branched-chain amino acid transaminase 5 (BCAT5);little nuclei4): located in, IMP PMID:24308514
- AT4G24970 (Histidine kinase-, DNA gyrase B-, and HSP90-like ATPase family protein): colocalizes with, IDA PMID:27171361
- VIM1 (Zinc finger (C3HC4-type RING finger) family protein): located in, IDA PMID:17242155
- AT5G10400 (Histone superfamily protein): located in, IDA PMID:25086063
- AT3G27360 (Histone superfamily protein): located in, IDA PMID:25086063
- AT5G02520 (dentin sialophosphoprotein-like protein): located in, IDA PMID:24014547
- AT5G64910 (Serine/Threonine-kinase): is active in, IBA
- BUBR1 (BUB1-related (BUB1: budding uninhibited by benzymidazol 1)): located in, IDA PMID:19710914
- AT1G09200 (Histone superfamily protein): located in, IDA PMID:25086063
- AT5G65360 (Histone superfamily protein): located in, IDA PMID:25086063
- MBD7 (methyl-CPG-binding domain 7): located in, IDA PMID:15805479; IDA PMID:17711414
- AT5G10010 (myosin-H heavy protein): is active in, IDA PMID:41431286; IBA | located in, IDA PMID:23408827; IDA PMID:25329561
- MAD2 (DNA-binding HORMA family protein): located in, IDA PMID:19710914
- AT5G50780 (Histidine kinase-, DNA gyrase B-, and HSP90-like ATPase family protein): colocalizes with, IDA PMID:27171361
- PUB49 (plant U-box 49): is active in, IDA PMID:41431286

Further genes annotated to more specific terms (2):
- MBD5 (methyl-CPG-binding domain protein 5)
- MBD6 (methyl-CPG-binding domain 6)

GO term: chromocenter
A region in which centric, heterochromatic portions from more than one chromosomes form a compact structure.
Identifier: GO:0010369
Parent terms: is a intracellular membraneless organelle
Child terms with annotated genes: perinucleolar chromocenter (2)
